Gene list: PEHO syndrome ORPHA:2836
Species: Homo sapiens
Database: Enrichr library Orphanet Augmented 2021
Set type: genes associated with a disease
Resource: http://www.orphadata.org/

Genes (102):
- MAPK4 (mitogen-activated protein kinase 4)
- KCNN1 (potassium calcium-activated channel subfamily N member 1)
- RND2 (Rho family GTPase 2)
- PCDH8 (protocadherin 8)
- PGBD5 (piggyBac transposable element derived 5)
- STXBP5L (syntaxin binding protein 5L)
- SYT3 (synaptotagmin 3)
- ADCY1 (adenylate cyclase 1)
- NKAIN1 (sodium/potassium transporting ATPase interacting 1)
- FAXC (failed axon connections homolog, metaxin like GST domain containing)
- KIF1A (kinesin family member 1A)
- KCNQ2 (potassium voltage-gated channel subfamily Q member 2)
- CNTNAP2 (contactin associated protein 2)
- SYP (synaptophysin)
- GABRB3 (gamma-aminobutyric acid type A receptor subunit beta3)
- DDX25 (DEAD-box helicase 25)
- MSI1 (musashi RNA binding protein 1)
- JPH3 (junctophilin 3)
- TMEM179 (transmembrane protein 179)
- RIMKLA (ribosomal modification protein rimK like family member A)
- ST8SIA3 (ST8 alpha-N-acetyl-neuraminide alpha-2,8-sialyltransferase 3)
- SLC35F1 (solute carrier family 35 member F1)
- ELAVL3 (ELAV like RNA binding protein 3)
- SNAP91 (synaptosome associated protein 91)
- FUT9 (fucosyltransferase 9)
- RIMS4 (regulating synaptic membrane exocytosis 4)
- IGDCC3 (immunoglobulin superfamily DCC subclass member 3)
- PAAF1 (proteasomal ATPase associated factor 1)
- MAPK8IP2 (mitogen-activated protein kinase 8 interacting protein 2)
- ELAVL2 (ELAV like RNA binding protein 2)
- ASTN1 (astrotactin 1)
- EPHA8 (EPH receptor A8)
- ACTL6B (actin like 6B)
- NGRN (neugrin, neurite outgrowth associated)
- RIMS2 (regulating synaptic membrane exocytosis 2)
- CHRNA4 (cholinergic receptor nicotinic alpha 4 subunit)
- SYT4 (synaptotagmin 4)
- ZNHIT3 (zinc finger HIT-type containing 3)
- CLVS2 (clavesin 2)
- CMSS1 (cms1 ribosomal small subunit homolog)
- CECR2 (CECR2 histone acetyl-lysine reader)
- GRID2 (glutamate ionotropic receptor delta type subunit 2)
- SCG3 (secretogranin III)
- NCAN (neurocan)
- RNFT2 (ring finger protein, transmembrane 2)
- AMER2 (APC membrane recruitment protein 2)
- GNG4 (G protein subunit gamma 4)
- ABCC8 (ATP binding cassette subfamily C member 8)
- AP3B2 (adaptor related protein complex 3 subunit beta 2)
- ERC2 (ELKS/RAB6-interacting/CAST family member 2)
- CCDC177 (coiled-coil domain containing 177)
- MAST1 (microtubule associated serine/threonine kinase 1)
- SALL3 (spalt like transcription factor 3)
- LINGO1 (leucine rich repeat and Ig domain containing 1)
- EFR3B (EFR3 homolog B)
- CAMTA1 (calmodulin binding transcription activator 1)
- DPYSL5 (dihydropyrimidinase like 5)
- REEP2 (receptor accessory protein 2)
- CACNA1B (calcium voltage-gated channel subunit alpha1 B)
- HRH3 (histamine receptor H3)
- BRSK2 (BR serine/threonine kinase 2)
- CTNNA2 (catenin alpha 2)
- ADGRV1 (adhesion G protein-coupled receptor V1)
- CELF4 (CUGBP Elav-like family member 4)
- SNCB (synuclein beta)
- RPAIN (RPA interacting protein)
- MYT1 (myelin transcription factor 1)
- MRPS23 (mitochondrial ribosomal protein S23)
- HACD3 (3-hydroxyacyl-CoA dehydratase 3)
- ATCAY (ATCAY kinesin light chain interacting caytaxin)
- TLCD3B (TLC domain containing 3B)
- PHF21B (PHD finger protein 21B)
- GDAP1L1 (ganglioside induced differentiation associated protein 1 like 1)
- PPM1E (protein phosphatase, Mg2+/Mn2+ dependent 1E)
- TMEM151B (transmembrane protein 151B)
- NOL4 (nucleolar protein 4)
- UNC79 (unc-79 subunit of NALCN channel complex)
- KCNC1 (potassium voltage-gated channel subfamily C member 1)
- C17orf75 (chromosome 17 open reading frame 75)
- KIF5A (kinesin family member 5A)
- NTPCR (nucleoside-triphosphatase, cancer-related)
- SRSF12 (serine and arginine rich splicing factor 12)
- TUNAR (transmembrane neural differentiation associated intracellular calcium regulator)
- UNC13A (unc-13 homolog A)
- SLC8A2 (solute carrier family 8 member A2)
- SH3GL3 (SH3 domain containing GRB2 like 3, endophilin A3)
- ZDHHC22 (zDHHC palmitoyltransferase 22)
- CASKIN1 (CASK interacting protein 1)
- CAMKV (CaM kinase like vesicle associated)
- MRPL42 (mitochondrial ribosomal protein L42)
- WNK3 (WNK lysine deficient protein kinase 3)
- LHFPL4 (LHFPL tetraspan subfamily member 4)
- KIF5C (kinesin family member 5C)
- B3GALT1 (beta-1,3-galactosyltransferase 1)
- SULT4A1 (sulfotransferase family 4A member 1)
- ABI2 (abl interactor 2)
- CELF5 (CUGBP Elav-like family member 5)
- SEPTIN3 (septin 3)
- FZD3 (frizzled class receptor 3)
- RCN2 (reticulocalbin 2)
- ACVR2B (activin A receptor type 2B)
- APLP1 (amyloid beta precursor like protein 1)
